ZNF414
Homo sapiens, miEAA, NPInter mature

microRNAs (3):
- hsa-miR-1323
- hsa-miR-532-3p
- hsa-miR-548o-3p
